Set: liver (part 1 of 3)
Species: Homo sapiens
Database: Harmonizome dataset GTEx Tissue Gene Expression Profiles
Description: 1: A large very vascular glandular organ of vertebrates that secretes bile and causes important changes in many of the substances contained in the blood (as by converting sugars into glycogen which it stores up until required and by forming urea). 2: Any of various large compound glands associated with the digestive tract of invertebrate animals and probably concerned with the secretion of digestive enzymes. (BRENDA Tissue and Enzyme Source Ontology, BTO_0000759)
Set type: tissue
Association: gene-tissue associations by differential expression of gene across tissues
Measurement: gene expression by RNA-seq

High expression (1567):
CFB, SLC17A2, AGXT, CPN1, IL27, ADCY10, SPRYD4, OR10J6P, ORM1, ORM2, GCHFR, CYP2D6, CYP2D7, DCXR, CES1P1, NADK2, FANCC, CA5A, F13B, SDS, TPPP2, MAT1A, FGG, FGA, FGB,
SHFL, C8A, C8B, C8G, CCL16, TAT, ACADSB, APOC2, APOC3, LPAL2, KDM8, TDRD15, HPX, UGT2B10, IGFALS, F12, F11, CYP1A2, CYP2A7, CYP2A6, GCH1, SLC13A5, CYP8B1, FYTTD1P1, ACOX2,
APOF, APOM, APOH, HGFAC, RFPL4AP1, HP, ACAA1, SERPIND1, RPL7AP34, MST1P2, PPP2R1B, ITIH4-AS1, CYP2B6, SLC27A5, PLGLB1, PLGLB2, MST1, MT1B, GLTPD2, HS1BP3-IT1, MMUT, ASL, RPRD1B, DHODH, A1CF,
TTC36, AMDHD1, USH2A, SHBG, ANGPTL3, AHSG, SERPINC1, APOA5, APOA1, NPC1L1, RDH16, TMEM220, DHTKD1, HRG, XYLB, C3P1, CRPP1, STEAP3, TDO2, SLC22A9, RTP3, ITIH1, ITIH2, CYP7A1, ASGR1,
ASGR2, TUBBP10, ADH4, ACOT12, CYP26A1, MGMT, TFR2, PRPF38AP1, F2, F9, A1BG, AKR1C8, KLKB1, CPB2, CRP, CRX, SLCO1B1, SPP2, ATF5, F7, ABCG5, BAAT, GCKR, LBP, ADH1A,
APOA2, SLC25A47, AFM, HULC, QRSL1P1, PZP, DDT, ASS1P2, PON1, UGT1A4, FGL1, AKR1C4, CYP2E1, GCDH, SERPINA10, KNG1, SLC5A6, FGF21, AKR1C5P, ALB, INHBC, INHBE, MT1DP, ABCC2, GGCX,
CFHR2, CFHR3, CFHR1, CFHR4, CFHR5, MBL2, RBMXP2, SLC22A10, LIPC, MTHFD1, SAA2-SAA4, INHCAP, APCS, SLC25A15, SLC25A13, AMBP, AKR1D1, GLYCTK, SLC22A25, NR1I3, UROC1, FGGY, AKR1C6P, PLGLA, GRHPR,
FURIN, SLC10A1, PGLYRP2, SAA4, SAA2, C9, C5, CP, GDF2, SLC22A1, CYP2A7P1, UGT2B4, SERPINA7, SCP2, GC, TTR, PROC, MASP2, DECR2, CYP2C8, LEAP2, SLC2A2, SMLR1, LINC00907, GRAMD4,
MT1CP, GBP7, PLG, HAO1, CPS1, SLC38A4, INSIG1, SAA1, GLYCTK-AS1, TTC39C, LECT2, SERPINA11, CYP3A7, CYP4A22, ZP3RP, ITIH3, ANGPTL8, CYP27A1, CES1, HMGCL, EPO, TF, LCAT, APOC1P1, SEBOX,
MMAA, AGT, ABCB11, PON3, FAM99B, HAAO, UPB1, GYS2, ARMC6, SEPHS2, LINC01587, ABCB4, C2, GSTO1, PRAMEF10, SERPINF2, TTPA, OSGIN1, ACSM5, ALDH8A1, LRRC3, ADH6, ARG1, HSPB9, DCPS,
GLUD1, HAMP, MTHFS, CES1P2, GALNT2, ISOC2, RPSAP47, RIDA, EIF2S2P2, GSTZ1, ALDH2, ZC3H13, PROZ, PSMB3P2, THPO, ADI1, ABCG8, RBP4, GALK1, PNPO, TMPRSS6, ST6GAL1, MIR621, HSD3B7, IGFBP1,
ACAT1, FMO3, LPA, IGSF23, G6PC1, RNASE13, MTARC2, APOC1, GOLGA6A, EIF5, EHHADH, TTC38, MPST, GALP, SPDYC, HORMAD2, NAGS, CYP2D8P, CES5A, FUOM, HSD17B13, VKORC1, ARID3C, FETUB, C3,
UBE2DNL, APOB, STEAP3-AS1, TMEM53, MIP, SC5D, CHST13, SLC17A9, FBXW11P1, MIR135A1, ASPDH, OGFR-AS1, SERPINA1, CCDC196, ECHDC2, RFPL4A, RPSAP55, BANF1P2, AIG1, EFNA1, LINC01554, LINC01620, ACTBP9, PUS3, INS-IGF2,
PDIA5, PC, SLC51A, SLC30A1, GOLGA6B, CREB3L3, RNF6P1, SLCO1B3, AGMO, ERLIN1, ACAA2, CLDN14, COLEC10, DGCR6L, PXMP2, C6, HPR, SLCO1B7, CYP4V2, MIR1236, SLC35C1, ADORA2A-AS1, H2AC3P, RPL7L1P3, GAPDHP31,
TLCD4, GPLD1, ABCC6, ARL5B, ATP7B, ACOX1, TNFSF14, CYP39A1, HABP2, COX6B1P4, GLS2, SERPINA6, HAL, CYP4F11, PANK1, ZNF684, ANG, TMEM176B, EHHADH-AS1, FAM9A, SPATA41, LINC00313, CHRNA4, PECR, LPIN2,
C4BPB, CRCP, SEC16B, CLEC1B, SHMT2, TPRG1-AS1, HSD11B1, DRAXINP1, FMO4, CCNB1IP1P1, PHAF1, LINC00659, C4BPA, TMED5, CXorf66, PAH, HPD, CYP3A4, CPN2, SHLD2P3, LRG1, SLC39A14, ACBD4, UGT1A1, XRCC6P1,
SARDH, LMAN1, ADRA1A, SDC4P, CLEC4G, EDEM1, SEC14L2, FAH, PIPOX, ADK, PRAMEF14, TM4SF5, SLC31A1, HSD17B10, DEPDC7, DBH-AS1, HMGB3, PPARA, SLC38A3, SEC14L4, CCDC38, SIGMAR1, IGHV1OR15-4, CFI, DNAJC25,
ADIPOR1P2, LINC01558, OAF, KARS1P2, MMACHC, PTGR1, NAT2, CYP2C9, ZBED1P1, PCYT2, TMEM176A, TOR1AIP2, CISD2, SLC22A7, EMBP1, CHRD, KRT19P4, GCGR, PAGE5, MT1M, RPSAP64, EXOC3L4, RFPL4AL1, NNMT, EI24,
PCTP, FTCD, TM4SF4, CYP2C19, UGT1A2P, PLA2G12B, HCG20, LBX2, ANGPTL6, ONECUT2, RPS4XP18, SFXN1, MROH2B, FUNDC2P2, OTC, CLEC4M, ORMDL3, SLC25A20, MTCH2, FTCD-AS1, AZGP1P2, SLC27A2, BDH1, ADAMTS13, FAM99A,
RAB33B, F10, GNPNAT1, NIT2, C4A, AFMID, TPRX1, CNIH1, ALDH1L1-AS1, SEC24A, DESI1, LMAN2, IL3, LONP2, ABHD2, PTP4A1, BTF3P4, RND1, SEPSECS, RAB11B-AS1, ECHS1, PKLR, SLC16A13, KMO, MLXIPL,
PNPLA3, REEP6, GGH, PHKA2, ZFAND2A, MT1L, SPATA21, ACNATP, PNKD, EEF1GP8, MBNL3, KRTAP5-6, ETFB, HSD17B7, PRAMEF4, DHRS4L1, TIGD2, NUCB1, SDSL, HMGB1P27, KDELR2, ASS1, F5, TEX30, PROX1,
SLC37A4, TMEM82, CXCL2, ADORA2A, HAO2, PKD1L3, SLC35D1, TACO1, GAS2, GLUD2, FGF23, MTND4P20, SEC14L3, LINC00870, ABCC6P1, IDO2, SERPINA3, PAQR9, HS3ST3B1, LINC00574, CCDC150, SLC9B2, LARP1B, PRAMEF7, CBS,
MAIP1, MT2A, FAM169BP, TMED2, CROCCP2, PHKA2-AS1, SLC45A2, IL1RAP, DPYS, PEMT, GALT, PBLD, CYP4F2, MT1E, LINC00563, PCK2, SHMT1, GAPDHP28, OR2W1, ACOT6, CYP4A11, ACOT4, HSD17B6, TCP10L, PCBD1,
ZNHIT1, OIT3, CHI3L1, LINC00470, PRAMEF2, KYNU, SERPINA4, PROX1-AS1, HGD, STARD10, DMGDH, SLC2A10, NANOGP6, HACL1, TMBIM6, BCL3, NEU4, OXER1, ACSM2A, SLC30A10, CYP3A43, KLHL25, ASPG, CKS1BP6, NR1I2,
RABEPK, TCAIM, TERLR1, ADGRA3, MIR4751, OR10J5, SULT2A1, FCN2, BCKDHB, COX5BP2, NIPSNAP1, ADH1C, ZAN, MTMR4, DMRTA1, PCK1, TERB2, ACSM2B, MFSD2A, CYB5A, ST3GAL6, SLC28A1, AHCYP2, PCSK6, APOL5,
EPHX2, AZGP1P1, GABRR3, LRCOL1, DAO, APMAP, SS18L1, GNE, HPN, SELENOP, SPACA7, ACTR3C, DHRS1, GOLGA6C, KHK, MTHFD1P1, MT2P1, AFP, KLHL6-AS1, RXRA, SURF4, NUDT13, CTH, KCND3-AS1, C1R,
GK, HPS5, GOLPH3, FAM170A, ZNF90P2, CYP4F3, DCAF11, NPW, HPN-AS1, CPT2, ACOT13, PDIA4, ADORA2BP1, TGDS, GRB14, SCLY, LRP5, CIAO2A, GLDC, CUX2, TRIB3, MSMO1, SRD5A1, H6PD, GLYATL1,
MT1A, GSTA7P, NOCT, EMG1, MYO1B, CD302, GCNT1P3, SLC25A18, ITIH4, CRYBA4, GAMT, SUCLG2, GOLGA6D, MT1G, SLCO2B1, BHMT, ALDH4A1, CAPN12, POLD4, GNAT1, GPT, POR, ADAMTS17, CPOX, RGSL1,
MORF4L2P1, LBX2-AS1, BHMT2, CISD3, GLDCP1, DNAJB9, FAM20A, CCAT1, EVA1A, C4B, GLYATL3, SLC25A25, AKR7L, MIR4783, FST, CAT, NBPF20, IGF2-AS, ABAT, UGDH, ONECUT1, PRAP1, SETP4, ACADS, COLEC11,
NR2F6, NR0B2, ENPP7, TTPAL, TST, RTL4, MYDGF, AOX1, LINC00939, NUDT7, SOD1, KLC4, XKR9, PGAM5P1, C2orf72, ZXDB, MT1F, CLUH, TMPRSS9, APOE, MOGAT1, TMT1B, GLYAT, GK-AS1, KLB,
PFKFB1, C1S, DNAJC3, PRODH2, ECHDC3, RCL1, UGT2B7, LRRC3-DT, ALDH1L1, GATD3, ACMSD, CCDC167, SLC25A42, HYOU1, CYP2C18, ELFN1, HYAL1, PCSK9, MT1JP, VWCE, LDHD, SLC41A2, CDO1, FCAMR, PSMD10P3,
MTTP, MIR1295A, SLAMF9, CERS2, FTLP12, UGT2B15, NEK6, ALDH5A1, THNSL1, FBP1, SLC25A52, CFH, DHCR7, LINC00261, AGXT2, LYZL1, SLC2A4RG, C1RL, GPC6-AS1, GK3, RTN4RL2, SDF2L1, NOTUM, RIPPLY1, C11orf24,
COL18A1-AS2, STYX, FABP1, PHYH, RNU5A-6P, LYRM1, UPP2-IT1, GDPD4, DNMT3L, ICMT-DT, MPPED1, PMPCA, ACAT2, PEX11G, MIR4482, WNT3, LRTM3, GRTP1, C2orf78, ABCD3, MST1L, GAPDHP48, CRYZ, PROS1, VNN1,
FOLH1B, EBNA1BP2, DNAJB11, PCAT2, NLRP11, RTKN, DBH, RPL23AP6, EBP, ACKR2, VNN3P, ELOVL2, ARHGEF10L, MVK, MBL1P, PMM2, UGT3A1, HNRNPA1P22, ZFHX3, RHOD, NAPRT, RNF2P1, MRPL2, HMGCS2, RPS2P6,
POU6F2-AS1, ALDOB, ACP2, ASS1P5, GOLT1A, CRAT, BPHL, CACFD1, FAHD2A, TAAR3P, OXSM, PHB1P8, FOXA3, MPC1, MT1H, SLC22A24, ABCC11, ASNSP3, DHRS4L2, FBXL21P, FNDC4, MOGAT2, TECTB, UNC93A, PGRMC1,
ATP5F1AP3, ETNK2, ADCY1, PRSS53, CKBP1, HAO2-IT1, P4HB, LGSN, HNF4A, BOK, PTP4A2P1, HMGB3P6, RNU7-63P, TM6SF2, DOCK9-AS1, ZKSCAN1, SMIM14, CLYBL, MMAB, TRPC5, FH, SLC6A1, YIF1A, CTAGE13P, HSD17B4,
TRPM8, AGAP1-IT1, UGT1A9, PXDC1, FMO5, RAB43, MANF, FBXO25, CD14, MAGT1, UPP2, TIMM8A, GAPDHP40, ALDH6A1, SRD5A2, SLC17A3, NUGGC, SNRPEP5, CYP2A13, UQCR11, CPB2-AS1, PRG4, SLC43A1, SLC17A1, CRYAA,
LPCAT3, APOA4, NAT8, LHX3, HSPD1, CD5L, CNDP1, IBTK, HSPD1P1, OSBP, IAPP, BMP10, CYP21A2, SAR1B, VAC14-AS1, BKGD, MYH4, STAB2, DIO1, NEUROD6, ASS1P9, RGN, PCCB, GPHN, SCARB1,
HJV, CLTRN, HSPE1, QDPR, BCO2, FTLP2, CYP2B7P, PRDX4, RASGEF1B, CTD-2118P12.1, CALCA, DHRS4-AS1, CRYL1, GOT1, OR7E66P, ATP2B2, ATOH7, SGK2, LIPG, SLC35B1, NPM1P24, DHRS4, EPHX1, ETFA, AADAC,
RAB43P1, CCDC117, FAM9B, AQP9, OSTC, ARSL, RNF123, AGMAT, CLPB, GNMT, TFB2M, TMEM205, ADGRG6, HOGA1, POP7, MT1X, NTHL1, ALAS1, TMEM33, ADHFE1, UGT2A3P7, PFN1P11, SLC46A3, OR10J3, TPM4P1,
PROSER2, BANF1P1, C10orf126, INSIG2, SACK1A-AS1, PDF, UGT2B11, SLC6A13, TTLL2, RBKS, RNA5SP46, CYP3A5, SFXN5, GUCY2EP, IKBKG, MTHFD2L, DNAJC22, PUS10, FOXRED1, SULT1A2, SLC17A4, SERPING1, CEACAMP10, CLPX, MOCOS,
SYT12, TRIM40, NANOGNBP3, SARS2, UQCRQ, SULT1A1, FOSL1P1, APOL1, MAN1A1, FAM163B, ID2, GPR37, DBIP2, CALR, C9orf57, ANKRD18DP, OXT, MT1HL1, CBR4, NR1H4, CLDN2, LINC00862, TFPI, CNGA1, RPL37AP1,
FXN, GJA8, AKR1C1, FTOP1, LPGAT1, DHRSX, SPIC, UGP2, ADGRG7, ZNG1E, MSRA, SLC67A2, CEBPA, LTBR, HAGH, ERRFI1, ENTPD5, HNRNPCL1, PEBP1, CYP21A1P, GMCL2, FDX1, OR4A16, FYB2, ALG3,
SLC67A1, RPS4XP5, MTND4P19, ETNPPL, PFN3, TMEM105, CTAGE3P, ALLC, SPRN, HIGD1A, ASS1P11, GNG5B, GMNC, RBP5, EFNA2, MGST1, SPR, ABCC6P2, ABLIM3, TSEN15P1, FAM245A, SEC61B, SLC33A1, SGPP1, SLC66A2,
CCDC177, ASB13, FAM47E-STBD1, PIK3AP1, MPC2, GBA3, OCEL1, GADD45G, SIRT5, TMEM177, ABHD6, RNA5SP462, CHST4, DECR1, UBA52P8, A2M-AS1, RPS12P21, SLC1A1, TP53INP1, PREB, PDZK1, CRLS1, UNC5CL, SNX29P2, MCCC2,
PLIN5, ATG2A, SNORA28, CCDC125, RARRES2, GSTA2, MINPP1, DUSP10, SYVN1, AGPAT2, NUCB1-AS1, NLN, ANXA10, MTFR1, QPRT, ART4, NRBF2, MPLKIP, SLC1A2, SMIM2, SLC6A12, IDNK, DLGAP1-AS3, SLC34A1, LRRC28,
CIMIP2A, DPP9, MGST2, H2AP, STIMATE, PAM16, CES3, STK4-DT, MRPS36P4, GRPEL1, THRSP, ACADVL, GJB1, LARP4, RPL17P11, MIR1915HG, P2RX3, RNF10P1, LHX2, SHB, GHR, PRDX3, ETFDH, SLC43A3, MRPL19,
ATF7IP2, C1orf53, CT47A6, TRAV30, LINC00849, SLC16A2, ABHD14B, SLC7A2, NDUFV2, TMED9, DAZ2, SHROOM1, ECI1, NBPF13P, LAMTOR2, SRPRB, TRIM15, PDZK1P1, ACVR2B, NOXO1, MSRB1, AADAT, HNF1A, PTS, SIL1,
PLA1A, GLYATL1P4, SLC25A10, LINC00844, HSP90B1, CFL1P5, HINT1, GCSHP5, GUCD1, TRIM55, OR11N1P, MIA2, IQGAP2, FCN3, HGF, PDSS2, OR5AK2, NMD3P2, HHEX, SLC25A30-AS1, GATM, SLC46A1, CCNG1P1, LY6E, SDC4,
DUXAP4, SNORD92, IGSF9, CHDH, PTP4A1P7, SEL1L, CTBS, XDH, DNAJB3P, XAGE3, SLC23A1, URAHP, BCL2L10, CCDC198, TNFRSF10D, ELOVL2-AS1, SMPD1, PNPLA5, CHP1, GFOD2, EXT1, GCK, SUOX, LMNTD2, SUCLG2P2,
RNA5SP354, UGT1A12P, TMEM123, CDHR2, VAV2, LACTB2, SMIM2-AS1, TXNRD2, LEPR, ZNF295-AS1, EPOP, DHCR24, OR5H15, MIMS1, NADK2-AS1, ACSL1, MANEA, GREM2, IFITM9P, OPN3, TIPE1, HLFP1, ASCL1, DPPA4, ELOVL6,
OR4M1, GCSH, PTPN3, SLCO1A2, CTSLP3, TMEM186, GCAT, IFNAR1, WDR72, MAPK6P2, CLDN12, MROH2A, SORD, C1orf115, NANOGP4, PCCA, DAZ1, H2AC1, KRT18P42, SEC16A, STPG3, CPLX4, GSDMB, SMOC1, C1RL-AS1,
NR5A2, TIMD4, CRHBP, TRAP1, ORAI3, FOXA2, HAPLN4, TEKT5, GLT1D1, THEM6, CLPTM1L, FRRS1, RAB17, IL32, TPSP2, BHLHA9, PALM3, LSR, DNAJA3, FGF19, SLC7A9, HNRNPA3P16, ANGPTL4, GALR3, HSD17B3,
CLYBL-AS2, LRRC37A9P, ANKS4B, OGDHL, MOGAT3, ADH1B, SERPINA5, TMEM45A, TPST1, DNASE1L3, UGT1A6, PSG7, NPBWR1, ECH1, PHB1P11, GMFBP1, WHR1B, ACO1, IL6R, UMPS, SPATA6L, CTSLP2, TKFC, MEP1B, CES2,
SLC13A3, CDHR5, RNA5SP324, AOC4P, G0S2, FAM24A, RD3L, ITGAD, MGAT4B, OR13C3, AGTR1, NFKBIB, HIBADH, SOCS5P3, CEACAM22P, SLC47A1, AKR1C2, HIBCH, SPATA31H1, PPID, LINC00525, PRR18, ZIC1, ACSS3, GDA,
H1-6, MRPL2P1, LINC00543, CLRN2, ZG16, CRELD2, TMEM208, EEF1A1P1, MT1XP1, NAT1, SAT2, GLUD1P6, GSTA1, TSLP, SYT7, GLULP6, AKR1A1, ERG28, TADA1, SPATA8-AS1, LINC00319, C2CD4A, TRIM64FP, PEPD, CTSLP1,
ALOX12P2, PPIF, HNRNPA1P66, RBMXP1, TSACC, COL18A1, LINC00348, HSBP1L1, SOD2, AZGP1, ACOT1, AQP11, POLR3DP1, SMIM12, CHAC1, SDHC, CYP11B1, UGT2B17, SERPINE1, API5P2, SLC25A15P3, N4BP2L1, STARD5, MBOAT4, GSTA6P,
CPT1A, IRF7, GUSB, GOT2, ZNRF2, PGM1, ENO3, NECAB2, KCTD21, IVD, HSPA9, DNAJC12, CABP2, A2M, NTAN1P2, FZD5, SLC22A11, RPL39P40, RRBP1, NAMPT, LINC00572, NPM1P11, USP30-AS1, ENDOG, DHRS13,
PSAT1, AKR7A2P1, SPACA1, VXN, CLRN3, HSPA5, CCL15, SLC25A30, C3orf22, HM13-AS1, RASD1, PLOD2, FITM1, AIMP1P1, PLA2G2A, WNT9B, OR7E29P, SCCPDH, SLC25A1, GPAM, HSD17B2, NTN3, PROS2P, BOK-AS1, CDC37L1,
DEFB121, TBX10, RNU4-9P, SNORA59B, PTMS, BLVRB, RNU6-46P, CLU, CRADD, HSDL2, DPRXP7, CXXC5, OMP, CYP1A1, PIK3C2G, CCNP, H2AC2P, TCIM, TRIM10, ACOT2, LDHAL6DP, IGLV2-28, GCNT1P5, ZNF648, TTC31,
KISS1, RCAN1, KRT18P1, CTAGE10P, MFAP3L, OPRPN, MTND2P12, BCHE, SLC67A1-AS, GTSCR1, UGT2B28, FAM151A, PLPPR1, HDIP1, GYG2, H4C11, SNTB1, SLC5A9, KRT18P55, MYRIP, GPRC5C, SHD, RNA5SP40, PON2, ASAH2B,
CPTP, COA4, TPMT, CCNQP1, RPL19P21, CHAD, LINC00365, NNT, AMACR, TOLLIP, DHRS3, OXNAD1, ANKRD20A7P, BTBD16, TMUB1, NDUFV2P1, OR6X1, DGAT2, NHLRC1, SREBF1, CDK2AP2, CLCN5, AMN, H1-1, ALAD,
ABHD1, TSPEAR-AS2, ADRA1B, CCDC73, GRTP1-AS1, IDH1, MUC3A, ARGLU1-DT, LINC00676, SRP54, TARS1, CTAG2, IDH2, SDHD, SLC39A5, MRPL34, TTBK1

Low expression (6162):
UBE2Q2, CHMP3, TMEM164, CDC42-IT1, TBKBP1, IL25, ZNF213, RASA4, IGBP1, SLC25A36, MIR219A1, TAF4B, SPMIP11, RPL5P1, PES1P2, ANKRD52, ARL2, DCTN2, LINC00200, PRR34, LSP1P2, GPN1, MIR4640, CTBP2, IER3IP1,
CDK2AP2P1, C11orf96, UBL7, CCDC39-AS1, HDAC2, PRDM4, SYN2, SAMTOR, BRD7, GPATCH2L, ZP3, NIPSNAP2, CHRFAM7A, RNPS1P1, CTB-174D11.1, TBC1D26, BLVRA, PKM, PORCN, MFN1, BOLA3-DT, SLC7A6OS, UBR7, GSTP1, EIF3H,
TTF1, VPS35, VPS39, YY1P1, SLC35E4, SPATC1L, GIT1, CTDNEP1, CIZ1, NCK2, SPCS2P1, FBXL18, SBF1, SLC44A2, WWC3, HMGN4, TPTEP1, ZNF354A, PKN1, OXCT1, YKT6, CCT6A, KAT5, UBE2H, ZNF880,
ZNF714, FAM215B, FAM215A, LINC00359, FAM131A, HMGN2P6, RNPS1, ZDHHC4P1, DGKZP1, DYRK1B, HMGN1P15, NSMAF, TRBV26OR9-2, ARHGEF3, MAPRE1, MIRLET7B, ZNF287, LDHB, CCDC112, KDM3B, PIGS, PIGX, OR7E36P, OXCT1-AS1, LCMT1,
MBD5, RASA2-IT1, FAR1, POMZP3, SNRPFP2, RNA5SP151, MMGT1, TRMT6, ZIK1, MTND1P32, AP3B2, IGF1R, METTL9, BHLHE41, ZNF607, S1PR3, CTBP2P4, MYO5A, PPIAP20, RPS27P16, ZNF71, VN1R81P, CHST10, SFR1, HNRNPA1L3,
YWHAZP2, HNRNPUL1, DBN1, HERC2P10, KDM3A, ZNF431, MLLT6, MLLT3, SSBP2, RPS10P3, AP3B1, HIF1AN, LIN9, RALGAPB, NCOA6, PDPR, USP34, CCR10, NOA1, SRR, ATRX, RABL6, ZNF827, ZNF35, PSMC3IP,
VN1R82P, VPS37C, MACIR, FAM218A, MIR573, JADE2, GNRHR2, KIAA1143, GIGYF2, SHMT1P1, SET, CSNK2A1, PPP1R2B, BLMH, NXPE3, SLC25A12, RPL21P120, SERF1A, RNF17, RASA4DP, PAICSP1, DTNBP1, PLEKHG4, HDGFL3, THOC7,
FOXK1, ZNF496, RASA4B, FOCAD, RPS3AP47, SEPTIN2P1, HDAC7, PPP6C, ALDOA, CLSTN1, NANOS3, ZNF142, KCNJ2-AS1, ITM2BP1, TBC1D10B, OR7E157P, SLC35F2, PCIF1, SMARCD3, CHRNA7, TMC2, MEF2D, SENP3-EIF4A1, NACA4P, ABCF2,
CACNA2D3-AS1, MFF, TBC1D3P5, KRABD3, CASTOR3P, CSNK2A3, WASF4P, PTOV1-AS1, GTPBP8, HNRNPA1P7, CAMKK1, DYNC1I2P1, DCTN1, MKRN1, SLC25A24, FAM90A26, LINC03042, CACNB1, UBR5, PAM, EXOC4, DIO2-AS1, MCM8, SMURF2, ZSCAN30,
DPYSL4, MIR320B2, FAM53C, HCG11, NPEPPS, SETP14, NUB1, ASH2L, SCGB1C1, UQCRBP1, XYLT1, PPP1CC, MARK3, RHOBTB2, NUP133, CCAR2, EIF3LP2, ZNF430, TLE4, INTS9, PRDM5, PACS1, GAREM2, STEEP1, MIR3671,
DPP8, ZNF43, NIN, SNPH, YLPM1, USP1, RUNDC1, HDDC2, GNPDA2, ANKRD27, MTMR2, ARGFXP2, PARL, APH1B, FAM53B, GNAS, BTBD9, CALHM1, ASB14, ARID2, NELFE, ATP7A, FUCA1P1, FOXJ2, KIF3A,
DMWD, PFDN1, TTYH2, FANCB, TSLIG3B, PLEKHM2, XRCC1, CA11, TCOF1, GPD2, AKR1B1, XPR1, CSMD1, UBOX5, EIF3C, IQGAP1, CSDE1, ZNF660, NDRG3, ACTG1P9, CHMP4B, BEND5, MYLIP, FAM217B, AP2B1,
ZNF766, SPANXA2-OT1, SOHLH2, MCPH1, ELAVL2, MIR378D2, AAK1, LINC00654, COG5, RPL7AP66, CCT8, SP2, MB21D2, PPP1R2, PCMTD1, DPF1, LINC00515, TSPAN19, LENG1, EIF1, SMG1P1, PRPF6, UBAP2, NUP93, RPL12P38,
CCNI, FXR1, HRK, ZNF320, MCRS1, STAM, GLG1, DCAF16, EIF4E3, CASP8AP2, NSD1, SRGAP3-AS2, LARS1, HOMER3, HIPK1, NT5C3AP1, STK32C, PRRC2A, G6PC3, FOXD4L4, COPS3, MTHFD2, RNF20, SENP3, VPS13C,
NR2C2, SMARCA5, DDX6, MZT1, TIMM9P2, TSNAX, ASH1L-AS1, VPS72, DMAC2L, VAPA, CAPRIN1, ZNF66, LNPEP, ZDHHC21, RFXANK, MACC1-AS1, CEP68, RNU4-8P, RAB6B, ZNF197-AS1, MRPL10, EIF3LP3, SHLD1, LIPE, DCTN1-AS1,
ULK4P2, RPL24P4, MYO9A, ZNF570, IL3RA, EFR3B, TAF6, ARL5C, ADGRB2, NELFB, RPL7AP60, INPP4B, HMGA1P5, ZNF962P, TCP11L2, OSBPL5, TBC1D22B, SLC24A5, ABR, SNHG6, ZBTB4, SLC25A15P5, SLC25A14P1, BTG2, SNX15,
COPG2, EIF3L, ZNF493, MIR630, LINC00618, DPF2, SH3GLB1, LOXL1-AS1, ARID1B, DTD1, MED28P1, SLC45A4, GAPDHP49, NAP1L1, EXOC1, VPS4A, FIG4, HTR1F, NUP188, FAM219B, DYNC1I2, GNPTAB, NPM1P6, ZNF14, CHD8,
PLPP7, UBXN1, HMGN2P19, EEF1A1P8, ZNF416, ANKRD11, YEATS4, FOXO4, SNX29, POLR2B, COLEC12, DDX17, RPS11P5, AVPR2, STX8, ZNF883, MTCL2, CALCOCO1, EXOC3, CEP131, RPL12P12, HDAC11-AS1, TATDN2, DDHD2, CNR1,
ZNF701, RNF31, CEP89, ACKR1, COA1, RPL36P19, DLEU2L, NEDD1, RPL23AP7, FUBP1, VDAC2, TZMP1, EEF1GP7, NEXMIF, RNU6-30P, FNBP1P1, LDLRAD2, RNF144A, STN1, RPL38, EBF1, YWHAQP6, SNTG2, STK32B, ABRAXAS1,
SNORD64, LIMK1, CCT4, BEND3P3, SGCG, EXOC7, DIP2A-IT1, COLGALT2, ABCC1, LYRM2, ZNF426, CNTNAP1, ITM2A, EIF4B, STK39, HAT1, UBE2D2, SLU7, SH3RF3, SPECC1, RAB30-DT, NACA, HNRNPA1P10, DGKZ, TRDMT1,
MED25, XPO4, TPR, NUMA1, PPP3CB, NUTF2, SEPTIN2, ZNF649, CBX5P1, FUT8, PARM1, KIF3C, TIMM22, ZNF100, ARL6IP5, SMARCA5-AS1, REEP2, ADCY3, KRT82, MAF1, WASHC2C, EIF4BP3, KIF24, PTP4A3, ICA1L,
MAP1S, KMT2E, ZNF530, SACS-AS1, MYEF2, BLTP2, DNM1P50, EIF3EP1, RIPOR1, MECP2, SMARCA4, MKRN2, CYCSP10, ACBD6, KCTD12, CA8, SNW1, KAT6B, EPS15L1, SMARCC2, CCDC144CP, CHIC1, ZNF283, RMP64, AGO1,
CIP2A, NMNAT2, DCK, PRIMPOL, APBB1, TMEM184B, UFC1, ANKRD62P1-PARP4P3, CCNK, CABP1, PFKP, PRDM2, CRHR1, HSP90AB1, VIM2P, LL0XNC01-116E7.2, EIF3K, RBMX, MARCHF6, UBXN7, LRRC53, RBBP7, TMEM121B, YPEL3, ST7-OT4,
PURB, GPR63, CYTH3, FRMD3, HUWE1, RALY, CCT7, CS, TRAPPC9, SF3A1, PARGP1, EXOSC9, AMN1, KLHL18, MGAT3, ZNF280A, SUMO2P1, CD2BP2, MATR3, SNHG28, GDF3, CECR7, CBX1, TRIM32, KREMEN1,
DIRAS1, RPL23AP23, PLXDC1, MIR3618, IRAG1-AS1, MSANTD4, CDKN2C, ATP13A2, CCDC171, PFKM, TFCP2, MPL, HDAC5, HMGN2P3, MEMO1, CAPN2, KMT2D, ZAR1, VEZF1, ZNF793, LBX1-AS1, AGTPBP1, INTS6L-AS1, RBL1, SLC25A51,
MIR4273, NEMF, EZH1, RPS23, TRIM7, RPL37A, PLAGL1, CDK16, RPL7AP10, CCDC144BP, IGDCC4, MTURN, MFAP1, SOS2, PRKDC, WDTC1, BTBD10, ZNF573, XPO7, ERI3-IT1, PIP5K1C, NT5C3A, CACNA2D3, DNAJC18, MIER2,
SLC9A5, PRRT3, ALDH1L2, WDFY3, EIF4BP6, MAP1A, ZNF157, UST, ZCCHC17, KARS1, ELMO2, ZNF134, HAUS2, TVP23CP2, REC114, ZNF549, RPL21P28, OGFRL1, SDAD1P1, SUMO2, RASA4CP, VPS11, FERRY3, LARP4B, EIF3F,
GBGT1, MOB3C, RBM12B, GYG1, CIRSR, CCT2, ADCY2, LRP8, SLC6A8, SLX1A, DZIP3, JADE1, RAB3GAP1, DIP2A, KCMF1, TLK2P1, GGPS1, ATP6V1H, ESS2, AATF, KLHL35, RPL18AP7, PDP1, SYP-AS1, STXBP5,
SYNE1-AS1, EIF4BP7, FGF9, CCDC93, UBE2I, GUSBP5, CCDC43, ZNF333, EPHX4, ARL4AP1, APPL1, CCZ1B, TBC1D22A, KCNK12, KIFAP3, USP49, KMT2C, ZNF646, ADAMTS19-AS1, ZFP3, MRTFA, KIAA1614, KCNC4, ULK4P3, IRGQ,
IFT57, BRPF1, POLA1, MTMR3, SNAP91, RPA1, ANKRD36C, MTND5P28, BCLAF3, TMCC2, CCDC136, HDAC9, KSR1, SLC7A6, CNOT10-AS1, RAPGEF6, FLYWCH2, GUCA1C, CRAMP1, KHDRBS1, ARHGAP31, UBE2E1-AS1, UCHL1, PSPC1, RUBCN,
ZMYM4-AS1, EPG5, GTF2I, STRN4, ZKSCAN8P1, SMARCAL1, UBE2V1, SACS, DHX40, IQSEC2, HNRNPU, MCCD1P1, CDC20P1, ZNF608, NPEPL1, SMAD2, DPY19L2P2, RPL23AP83, PHIP, CHODL, SNORA70G, S100A6, SEC14L1, MAPK3, GPD1L,
ZFC3H1, BRF2, ZNF611, MAP7D1, SRCAP, RPS23P8, GRM7-AS3, OTUD7A, WDFY3-AS1, ADAM22, MAPK1, EEF1A1P4, ZNF853, NACA3P, N4BP3, PHTF2, KIF2A, PI4KB, TMEM178B, RERE, PKIA, TMEM108, LMO1, METTL16, VPS35L,
ZBED5, C2CD3, RHNO1, ZNF273, PKD2L2, UBXN7-AS1, WDR70, TMEM131, RNF220, MDP1, BDP1, ZNF70, AP4M1, CAMTA2, PPP6R3, C18ORF21, DIMT1, HNRNPUP1, SYNDIG1L, NRG2, WASHC2A, AGO2, STXBP5-AS1, POLR3D, UIMC1,
BPTF, MSH2, DCTN5, MARF1, BTF3P10, ZNF501, ATXN1L, CWF19L1, EXTL3, ZNF571-AS1, DHX9, MTMR6, ABCA3, ZNF383, OTUD6B, GIT2, NUDT1, RNF38, UBR2, PNMT, SANBR, FUS, SCN2B, PIP4P2, BBS7,
HMGN2P17, RBMS2P1, PAXBP1-AS1, LGALS3, C1orf87, TOX4, SYF2, TINF2, SKIC3, RBPJ, LINC00970, RIN1, TRIM62, LLGL1, WASHC5, LINC00545, FAM66E, MAML2, SPOCK1, ZNF578, EFCAB7, KAT7, DNM1P34, RRM1, CHD4,
RPL13AP7, KIRREL1-IT1, ZBTB45, FAM66A, GLS, PGS1, CRB1, SYT11, HNRNPUL2, LPCAT4, NIPBL, AKT3, FUZ, KLF8, RFX3, SH3RF3-AS1, LPAR4, GAS7, RHOT1P1, FSD1L, DMC1, ZNF865, TP53BP1, TNPO3, CCDC186,
EFCAB5, MTX3, STRIP1, PNMA8A, AP3M2, KCTD9, ARHGAP31-AS1, EDA2R, CLIP4, ASH1L, MIR3655, RNA5SP345, RPL9P7, TSSK4, DDX39BP2, SSPN, ZNF610, GTF2IP1, RNASEH2B-AS1, UBE2F-SCLY, TMEM201, ME2, CWC27, PPP2R5D, DYRK2,
CYP4B1, CFAP58, VPS8, RGL2, RNA5SP507, DCLRE1C, RPS3AP25, TMEM185AP1, RFXAP, KIF5B, RPGR, ZNF391, HERC1, MYCBP2-AS1, CCDC32, INPP5F, DGKH, CCDC97, LINC00658, OSBPL7, KCNQ1-AS1, FAM66D, PPP2R1A, ZNF677, GK5,
CCNDBP1, BEND6, PSPC1P1, FAM133DP, MCTP1, GPALPP1, PPP1CB, ANKRD34C, BARD1, MTREX, CHTOP, ZNF397, TIAM2, XRCC6P2, BRD9, MIR1306, ZNF506, DNM3, MIR555, LPL, MAU2, ATP8A1, WDR47, LINC00665, PTPN5,
RHOT1, DDHD1, WDR82P1, BOD1L1, TGFBRAP1, RPL23AP53, COPS4, SCN5A, TYW2, CDC14A, PPM1J, ATG7, MFSD6, NCOR2, LINC01560, HSF1, ANKIB1, MPP7, POLR3F, TOR1AIP1, AMPH, FANCE, ANKRD36, NRF1, PPP3CC,
NMBR, ZNF551, SUPT16H, NSD3, ZDHHC2, MSS51, C5orf34, RSBN1, LINC00957, PDE1C, G2E3, WDR41, FAM228B, GPATCH8, PPP2R5B, MRPS31P4, CENPL, IGSF9B, BSG, NUDT21, MARCHF9, GET3, SMAP1, ZNHIT3, EPB41L3,
ZNF699, SUPT20H, PFDN5, SFRP2, RSL24D1, HOXC13-AS, TOP2B, EIF3E, MCFD2P1, FHOD1, RNF216, PXDNL, GRAPL, PEX11B, HYCC2, PIK3IP1, TIMP4, SCN3A, DROSHA, INAFM2, GYS1, MIR1260B, TMOD2, EDRF1, AP1S2
